Omenn syndrome
Mus musculus, Alliance of Genome Resources disease annotations

A severe combined immunodeficiency that has material basis in the RAG1 and RAG2 genes on chromosome 11p and the Artemis gene on chromosome 10p. It is characterized by erythroderma, desquamation, alopecia, chronic diarrhea, failure to thrive, lymphadenopathy, and hepatosplenomegaly.

Identifier: DOID:0060010
Synonyms: combined immunodeficiency with hypereosinophilia; familial reticuloendotheliosis, with eosinophilia; Omenn's syndrome; Omenns syndrome; severe combined immunodeficiency with hypereosinophilia
Parent terms: is a syndrome; is a severe combined immunodeficiency; is a Eosinophilia
Evidence codes: IEA electronic annotation; TAS traceable author statement

Associated genes (5):
- Rag2 (recombination activating gene 2): implicated, TAS (Rag2<tm1Avla>) PMID:17476358 | implicated via orthology, IEA based on RAG2 (Hsa)
- Rag1 (recombination activating 1): implicated via orthology, IEA based on RAG1 (Hsa)
- Psmb10 (proteasome (prosome, macropain) subunit, beta type 10): implicated via orthology, IEA based on PUP1 (Sce)
- Dclre1c (DNA cross-link repair 1C): implicated via orthology, IEA based on DCLRE1C (Hsa)
- Psmb7 (proteasome (prosome, macropain) subunit, beta type 7): implicated via orthology, IEA based on PUP1 (Sce)

Shown not to apply (1):
- Rag1 : not implicated, TAS (Rag1<tm1Jsek>) PMID:19126872
